Organism: Homo sapiens
Source: RegNetwork

Targets (13):
- ASB2 (ankyrin repeat and SOCS box containing 2)
- ASB8 (ankyrin repeat and SOCS box containing 8)
- ELOA (elongin A)
- ELOA2 (elongin A2)
- ELOA3P (elongin A3, pseudogene)
- ELOC (elongin C)
- EPAS1 (endothelial PAS domain protein 1)
- HIF1A (hypoxia inducible factor 1 subunit alpha)
- LRRC41 (leucine rich repeat containing 41)
- SOCS1 (suppressor of cytokine signaling 1)
- SOCS3 (suppressor of cytokine signaling 3)
- SOCS6 (suppressor of cytokine signaling 6)
- VHL (von Hippel-Lindau tumor suppressor)

Regulator: ELOB (elongin B)
